Nerita versicolor: curated Gene Ontology annotations
Source: UniProt-GOA
Evidence codes: IDA direct assay

negative regulation of endopeptidase activity (biological process, GO:0010951)
- C0HJE8 (Metallocarboxypeptidase inhibitor b): involved in, IDA PMID:31470614
- P86912 (Metallocarboxypeptidase inhibitor): involved in, IDA PMID:22294694; involved in, IDA PMID:31470614

metalloendopeptidase inhibitor activity (molecular function, GO:0008191)
- C0HJE8: enables, IDA PMID:31470614
- P86912: enables, IDA PMID:22294694; enables, IDA PMID:31470614
